Organism: Danio rerio
Source: Gene Ontology annotations
Aspect: biological process
Evidence codes: IBA biological aspect of ancestor

Genes annotated directly: involved in, IBA (30):
- kcnd3 (potassium voltage-gated channel subfamily D member 3)
- kcna1a (potassium voltage-gated channel subfamily A member 1a)
- si:ch73-334d15.4 (si:ch73-334d15.4)
- kcna4 (potassium voltage-gated channel subfamily A member 4)
- kcna3a (potassium voltage-gated channel subfamily A member 3a)
- si:rp71-39b20.4 (si:rp71-39b20.4)
- kcnd2 (potassium voltage-gated channel subfamily D member 2)
- kcng3 (potassium voltage-gated channel modifier subfamily G member 3)
- kcna3b
- kcnb2b (potassium voltage-gated channel subfamily B member 2b)
- kcnc3b (potassium voltage-gated channel subfamily C member 3b)
- kcnf1b (potassium voltage-gated channel modifier subfamily F member 1b)
- kcna10a (potassium voltage-gated channel subfamily A member 10a)
- kcna2a
- kcnd1 (potassium voltage-gated channel subfamily D member 1)
- kcng4b (potassium voltage-gated channel modifier subfamily G member 4b)
- gna15.2 (G protein subunit alpha 15, tandem duplicate 2)
- gna15.4 (G protein subunit alpha 15, tandem duplicate 4)
- kcna10b
- si:dkey-43k4.5 (si:dkey-43k4.5)
- gna14a (G protein subunit alpha 14a)
- kcnv1 (potassium voltage-gated channel modifier subfamily V member 1)
- kcnv2a (potassium voltage-gated channel modifier subfamily V member 2a)
- kcna1b (potassium voltage-gated channel subfamily A member 1b)
- kcnc1b (potassium voltage-gated channel subfamily C member 1b)
- kcng2 (potassium voltage-gated channel modifier subfamily G member 2)
- kcng4a (potassium voltage-gated channel modifier subfamily G member 4a)
- kcnb2a (potassium voltage-gated channel subfamily B member 2a)
- kcna5
- kcnb1 (potassium voltage-gated channel subfamily B member 1)

Further genes annotated to more specific terms (15):
- cacna1fa (calcium voltage-gated channel subunit alpha1 Fa)
- chd2 (chromodomain helicase DNA binding protein 2)
- cln8 (CLN8 transmembrane ER and ERGIC protein)
- depdc5 (DEP domain containing 5, GATOR1 subcomplex subunit)
- kcne4 (potassium voltage-gated channel subfamily E regulatory subunit 4)
- kcnmb3 (potassium calcium-activated channel subfamily M regulatory beta subunit 3)
- kcnq1.1 (potassium voltage-gated channel subfamily Q member 1, tandem duplicate 1)
- s100p (S100 calcium binding protein P)
- scn12aa (sodium channel, voltage gated, type XII, alpha a)
- scn1lab (sodium channel, voltage-gated, type I like, alpha b)
- scn4aa (sodium channel, voltage-gated, type IV, alpha, a)
- scn4ab (sodium channel, voltage-gated, type IV, alpha, b)
- scn8ab (sodium channel, voltage gated, type VIII, alpha subunit b)
- slc4a3 (solute carrier family 4 member 3)
- sv2a (synaptic vesicle glycoprotein 2A)

GO term: action potential
A process in which membrane potential cycles through a depolarizing spike, triggered in response to depolarization above some threshold, followed by repolarization. This cycle is driven by the flow of ions through various voltage gated channels with different thresholds and ion specificities.
Identifier: GO:0001508
Parent terms: is a regulation of membrane potential
Child terms with annotated genes: neuronal action potential (3); cardiac muscle cell action potential (3); membrane depolarization during action potential (5); membrane repolarization during action potential (1); action potential propagation (2); action potential initiation (2)
